# RP11-670E13.6

Organism: Homo sapiens
Source: LncTarD

Positively regulated targets (2):
- CDK6 (cyclin dependent kinase 6): Senescence, ceRNA(miR-663a), senescence(-); PMID 31444317
- CDK4 (cyclin dependent kinase 4): Senescence, ceRNA(miR-663a), senescence(-); PMID 31444317
